Disease: developmental and epileptic encephalopathy 91
Species: Mus musculus
Database: Alliance of Genome Resources disease annotations
Description: A developmental and epileptic encephalopathy characterized by onset of refractory multifocal seizures in the first weeks or years of life, delayed psychomotor development, poor or absent speech, and severe to profound intellectual disability that has material basis in heterozygous mutation in the PPP3CA gene on chromosome 4q24.
Identifier: DOID:0080472
Synonyms: DEE91; IECEE1; infantile or early childhood epileptic encephalopathy 1
Parent terms: is a autosomal dominant disease; is a developmental and epileptic encephalopathy
Evidence codes: IEA electronic annotation

Associated genes (1):
- Ppp3ca (protein phosphatase 3, catalytic subunit, alpha isoform): implicated via orthology, IEA based on PPP3CA (Hsa)
